MGST2
Homo sapiens, miEAA, miRTarBase mature

microRNAs (4):
- hsa-miR-106a-5p
- hsa-miR-30a-5p
- hsa-miR-155-5p
- hsa-miR-340-3p
